Organism: Pseudomonas aeruginosa PAO1
Source: Gene Ontology annotations
Aspect: biological process
Evidence codes: IEA electronic annotation

Genes annotated directly (1):
- PA1527 (hypothetical protein): involved in, IEA

GO term: sister chromatid cohesion
The cell cycle process in which the sister chromatids of a replicated chromosome become tethered to each other.
Identifier: GO:0007062
Synonyms: cohesion-mediated DNA tethering
Parent terms: is a cell cycle process; is a chromosome organization
